Organism: Mus musculus
Source: MSigDB 2026.2.Mm, GO molecular function

Members (41):
Vegfc App Ccl2 Scg2 Defb4 Lgals3 Cxcl17 Defb33 Fgf7 Fgf10 Defb7 Hgf Pgf Cxcl10 Ccl9 Fgf2 Cx3cl1 Defb8 Hmgb2 Defb5 Colec10 Mif Ntf3 Ccl5 Vegfa
Pdgfb Defb3 Vegfd Ccl6 Ccl3 Saa3 Wnt5a Alkbh1 Bmp4 S100a4 Vegfb Wnt7b S100a7a Defb6 Defb14 Fgf8

Gene list: GOMF_CHEMOATTRACTANT_ACTIVITY
chemoattractant activity
Exact source: GO:0042056
